Organism: Homo sapiens
Source: GeneSigDB
Tissue: Embryonic Stem Cell
Study organism: Human
Platform: Illumina HumanWG 6 V3
Source paper: PMID 19658189, TableS41

Genes (1464):
A2ML1, ABCB4, ABCC1, ABCC8, ABI2, ABL1, ABTB3, ACACA, ACD, ACKR4, ACLY, ACOT7, ACP3, ACP5, ACSBG1, ACSM3, ACSM6, ACSS1, ACTB, ACTG1, ACTG2, ACTN3, ACVRL1, ADA2, ADAM12,
ADAMTS2, ADAMTS20, ADAMTS4, ADAMTS8, ADAMTSL1, ADARB2, ADCK2, ADD3, ADGRB1, ADGRE2, ADGRE5, ADGRG2, ADGRG5, ADIRF, ADISSP, ADM2, ADORA2B, ADRA2C, ADSS2, AGBL2, AGO3, AGPAT4, AGRN, AIF1, AIM2,
AKNA, ALDH1A3, ALDH3A1, ALDH3B1, ALG6, ALPL, ALS2CL, AMY1B, AMY1C, ANKRD13C-DT, ANKRD13D, ANKRD29, ANKRD35, ANOS1, ANPEP, ANXA2, AOC3, AOX1, AP1M2, APBA2, APOBEC3F, APOD, ARFGEF3, ARHGAP11A, ARHGAP15,
ARHGAP28, ARHGAP4, ARHGAP45, ARHGAP9, ARHGEF19, ARHGEF39, ARHGEF4, ARHGEF5, ARID3B, ARL6IP6, ARL8A, ARMC9, ARRDC2, ARRDC4, ASB15, ASCC3, ASF1B, ASMTL, ASNS, ASPHD1, ASPHD2, ASRGL1, ASTE1, ATCAY, ATP11C,
ATP13A5, ATP2A2, ATP5MC2, ATP6V0A4, ATP6V1B1, ATP6V1C2, ATP6V1E2, ATP8B2, ATP8B3, AURKB, AURKC, AUTS2, AZU1, B3GAT1, B3GNT4, B4GALNT4, BAIAP2, BAIAP2L1, BAIAP2L2, BARHL1, BASP1, BATF2, BCAR3, BCAT1, BCL11B,
BCL2L11, BCL2L12, BCL6B, BCO1, BDKRB1, BFSP2, BGN, BLM, BLNK, BMF, BMP4, BMP6, BNC1, BNC2, BRAF, BRCA1, BRSK2, BSN, BST2, BTN3A1, BTN3A3, C17orf58, C18orf54, C1orf94, C1QTNF4,
C1R, CA12, CA4, CA5B, CA7, CA9, CACNA1F, CACNA1H, CACNA2D3, CACNG1, CACNG4, CACNG5, CACNG7, CAD, CAMK2N1, CAMK2N2, CAMKV, CAPG, CAPN12, CAPN13, CAPN5, CARD11, CARMIL2, CASK, CATSPER2,
CBLC, CBR3, CBS, CBX1, CBX2, CCDC177, CCDC50, CCDC77, CCKAR, CCKBR, CCL18, CCL8, CCM2L, CCNA1, CCNA2, CCNB1IP1, CCNB2, CCNF, CCNL2, CD19, CD200, CD248, CD33, CD38, CD40,
CD44, CD6, CD72, CD74, CD79B, CD82, CD83, CD86, CD9, CDA, CDC20, CDC25B, CDC25C, CDC7, CDCA2, CDCA4, CDCA5, CDCA7, CDCA7L, CDCA8, CDCP1, CDH23, CDH3, CDON, CDR2,
CDS1, CDT1, CELSR3, CEMIP, CENPA, CENPH, CEP131, CEP15, CEP72, CFD, CGN, CHD4, CHGA, CHRM3, CHRNA5, CHRNB4, CHST4, CHST6, CHST9, CHTF18, CILP2, CIT, CKB, CKMT1A, CKMT1B,
CKS2, CLCF1, CLDN10, CLDN19, CLDN23, CLDN3, CLDN5, CLDN6, CLDN7, CLEC14A, CLEC1A, CLEC2A, CLEC2D, CLTCL1, CMTM7, CNBD2, CNFN, CNIH3, CNMD, CNOT12, CNTN2, CNTNAP2, COBL, COCH, COL12A1,
COL14A1, COL15A1, COL17A1, COL1A1, COL1A2, COL23A1, COL5A1, COL5A3, COL6A1, COL6A2, COL6A3, COL8A2, COL9A2, COL9A3, COMT, COPG2, CORO2A, COTL1, COX4I2, CPAP, CPNE4, CPNE8, CR2, CRABP1, CREB3L3,
CRIP3, CRISPLD2, CRLF1, CRTAP, CRYBA4, CRYBB1, CRYBG1, CRYBG2, CRYM, CSMD3, CST1, CST6, CSTL1, CTAGE1, CTCFL, CTH, CTHRC1, CTNNA2, CTSH, CTSK, CTSO, CTSS, CTSZ, CUL4B, CXCL1,
CXCL6, CXCL8, CXCR4, CYB5R2, CYBRD1, CYFIP1, CYP11A1, CYP26A1, CYP27B1, CYP2F1, CYP2S1, CYP4B1, CYP4F12, CYYR1, DACT2, DAPK1, DAZAP1, DBH, DBP, DCN, DCX, DDIT4, DEF6, DEPDC1B, DGKG,
DIAPH2, DIDO1, DIPK2B, DIRAS1, DLGAP1, DLL1, DLL3, DLX4, DMRT2, DNMT3A, DNMT3B, DPEP2, DPPA2, DPPA4, DPPA5, DPT, DPYSL2, DTNB, DUSP4, E2F1, E2F5, E2F7, ECHDC3, ECM1, EDARADD,
EFEMP1, EFHD2, EGFL6, EGLN3, EGR2, EHD2, EHF, EIF2S3, EIF4EBP2, EIF4EBP3, ELAVL2, ELF3, ELK4, ELL3, ELMO1, ELMO3, EMID1, EMP1, ENPP1, ENPP2, ENSA, ENTPD1, EPAS1, EPB41L2, EPB41L4B,
EPHA1, EPHB1, EPS8L1, ERRFI1, ESCO2, ESPL1, ESR1, ETS1, F2RL1, F3, FABP5, FAM107A, FAM20C, FAM53A, FAM90A1, FANCD2, FANCG, FAP, FASN, FAXC, FBL, FBLN1, FBLN5, FBN1, FBN3,
FBXL16, FBXL9P, FBXO11, FBXO2, FCER1G, FCHO1, FCN3, FES, FGD3, FGD5, FGF13, FGF19, FGF2, FGF8, FGFR1, FGFR2, FGL2, FGR, FHL3, FHOD1, FIRRM, FKBP11, FKBP2, FLNA, FLNB,
FLT1, FLT4, FMNL2, FMO3, FN1, FNBP1L, FNDC1, FNDC11, FOXA3, FOXD1, FOXD2, FOXD3, FPGS, FRG2, FUT2, FUT8, FXYD5, FZD9, G0S2, G6PD, GAB2, GABBR1, GABRA4, GABRB3, GABRD,
GABRG2, GABRP, GABRR1, GAL, GAL3ST1, GALNT10, GALNT12, GALNT17, GALNT6, GALNT9, GAP43, GATAD2A, GCNT2, GDF1, GDPD5, GGT2P, GH2, GHRHR, GIMAP8, GJA1, GJA4, GJB3, GLDC, GLDN, GLI1,
GLI2, GLIPR1, GLIS2, GMIP, GNA14, GNA15, GNG3, GNG4, GNL1, GNPTAB, GPAT4, GPC2, GPC4, GPM6B, GPR143, GPR15, GPR160, GPR17, GPR19, GPR63, GPR68, GPSM3, GRB10, GRB7, GREM1,
GRHL2, GRHL3, GRIN3B, GRM4, GRPR, GSTM5, GSTO2, GSTT1, GUCA1A, GUCY2D, GUCY2F, GYG2, GYPE, H1-5, H2BC10, H2BC14, H2BC7, H2BC9, H3-3B, H3C3, H4C12, H4C6, HAPLN3, HAS3, HASPIN,
HBG1, HBQ1, HBZ, HCLS1, HCP5, HDGFL1, HEATR1, HELLS, HELT, HES5, HES6, HEY2, HEYL, HHLA2, HLA-A, HLA-B, HLA-DMA, HLA-DMB, HLA-DOA, HLA-DPA1, HLA-DPB1, HLA-DRA, HLA-DRB3, HLA-E, HLA-F,
HLA-G, HMBS, HMCN1, HOXA9, HOXB8, HPCAL4, HPN, HPS3, HPS4, HS3ST2, HSD11B2, HSPA12B, HSPA2, HSPB6, HTR7, HYDIN, ICAM2, ICE2, ID1, IDS, IFI44, IFIH1, IFIT3, IFITM1, IFITM3,
IGFBP2, IGFBP4, IGSF21, IGSF9, IL11, IL15, IL17RE, IL1B, IL1R1, IL1RN, IL22, IL24, IL27RA, IL2RB, IL6, ILDR1, ILF3, IMPA2, IMPDH2, INA, INAVA, ING5, INHBE, INMT, INSM1,
IQGAP1, IRAK4, IRF1, ISG20, ISLR, ITGA11, ITGA2B, ITGB1, ITGB3BP, ITLN2, ITPR2, ITPR3, JADE1, JAM2, JARID2, JPH4, KCNA1, KCNAB1, KCNAB2, KCNB1, KCND1, KCND2, KCNE4, KCNG3, KCNH3,
KCNIP1, KCNIP2, KCNJ13, KCNJ6, KCNK1, KCNK10, KCNK12, KCNK17, KCNK5, KCNN1, KCNQ2, KCTD14, KDF1, KIAA1958, KIF11, KIF15, KIF17, KIF19, KIF1A, KIF1B, KIF23, KIF2C, KIF3C, KIF4A, KIRREL2,
KISS1R, KIT, KLC2, KLF4, KLF5, KLHL40, KLHL7, KLK6, KLK7, KLRD1, KMT5B, KNTC1, KREMEN2, KRT1, KRT19, KRTAP23-1, KRTAP6-2, KRTCAP3, KYNU, LAG3, LALBA, LAMA1, LAMC2, LAMC3, LAMP5,
LAPTM5, LARGE1, LAS1L, LASP1, LBP, LCE2D, LCP2, LDHD, LEMD1, LETMD1, LGALS1, LGALS7, LHX4, LHX6, LIG3, LIM2, LIMA1, LIN28B, LINC02210, LITAF, LMNB2, LOX, LRCH4, LRFN5, LRP11,
LRP8, LRRC32, LRRN1, LSM6, LSR, LY6E, LY6G6D, LYPD3, LYPD5, LZTS1, MAD2L1BP, MAD2L2, MADCAM1, MAFF, MAGEL2, MAL2, MAMDC2, MAN2A1, MAN2B1, MANEAL, MAOA, MAP3K9, MAP4K1, MAPK8IP1, MARVELD3,
MAST1, MATK, MATN3, MBD2, MBP, MCOLN2, METRN, METTL27, MFAP2, MFAP3L, MFAP5, MFNG, MGLL, MGMT, MICAL1, MICB, MID1IP1, MIR9-1HG, MKI67, MKNK2, MLPH, MMP1, MMP14, MMP16, MMP24,
MMP25, MMP3, MMP9, MOB3B, MOCS1, MOXD1, MRGPRF, MRPL11, MSC, MSLN, MST1R, MT3, MTFR2, MTHFD2, MTIF2, MTMR7, MTNR1B, MTX1, MUTYH, MVP, MX1, MXRA5, MYB, MYC, MYCL,
MYO10, MYOZ3, MYT1, NAGA, NANOG, NDP, NDST4, NDUFV3, NEFH, NEIL3, NEK11, NELL2, NENF, NFASC, NFE2L3, NFIX, NFKB2, NFYA, NGEF, NHSL3, NKD2, NLGN2, NLGN4X, NLN, NMI,
NMNAT2, NMU, NNMT, NOC4L, NODAL, NOTCH1, NOXO1, NPFFR2, NPL, NPTX1, NPTX2, NPY, NR4A1, NR4A3, NRIP3, NRK, NRM, NRROS, NRXN1, NT5DC2, NT5DC3, NT5E, NTRK3, NTSR1, NUAK2,
NUDT10, NUDT11, NUMBL, NUP205, NUP50, NUSAP1, NXT2, OAS1, OAS2, OAS3, OIP5, OLFM1, OLFML2A, OLFML2B, OLFML3, OLIG2, OLIG3, OPN1LW, OPN5, OPRK1, OR2M5, OR2T12, OR52E6, OR5H6, OR5K1,
OR5V1, OR6Q1, OR8D1, OR8H1, OSBPL10, OSBPL6, OSCAR, OSMR, OSR2, OTOA, OTX2, OVOL2, OXCT2, P2RX2, P3H3, PABPC1, PABPC3, PADI3, PAGE4, PAGE5, PAK1, PAK3, PALD1, PALS2, PAPLN,
PAPPA, PASK, PATJ, PCDH19, PCDH8, PCDHA10, PCDHA13, PCDHGB7, PCGF2, PCK2, PCNX2, PCOLCE2, PCSK1, PCSK5, PCSK9, PDE10A, PDE2A, PDE5A, PDE9A, PDIA5, PDPK1, PDPN, PDYN, PDZD4, PEAK3,
PELI1, PELI2, PFKFB4, PFN2, PFN3, PGBD5, PGGHG, PHACTR1, PHF10, PHF6, PHGDH, PI15, PI4K2B, PIM2, PIM3, PIMREG, PIP5KL1, PITPNC1, PIWIL2, PKD1L2, PKP3, PLA2G10, PLA2G3, PLAAT4, PLAC9,
PLAU, PLAUR, PLD2, PLEKHF1, PLEKHG4, PLEKHG6, PLEKHH1, PLEKHH2, PLK1, PLK4, PLP1, PLPP2, PLPP3, PLXNB3, PMAIP1, PNPLA1, PODXL, PODXL2, POFUT3, POLE, POLR3D, POMC, POU2F1, POU2F2, POU3F1,
POU5F1, PPA2, PPFIA1, PPL, PPM1E, PPP1R16B, PPP1R17, PPP2R2B, PPP2R2C, PRAMEF4, PRDM1, PRG2, PRIM1, PRKCQ, PRKCZ, PRKX, PRMT2IP, PRND, PROCR, PRODH, PROK2, PROM1, PRPS1, PRPS2, PRR11,
PRR7, PRRX2, PRSS12, PRSS16, PRSS8, PSAT1, PSIP1, PSMB8, PSRC1, PTBP1, PTBP3, PTGDS, PTGER3, PTGER4, PTGES, PTGS1, PTGS2, PTK7, PTMA, PTPN2, PTPN22, PTPRB, PTPRE, PTPRF, PTPRN,
PTPRZ1, PYCARD, PYCR1, QNG1, QPCT, QPCTL, QTRT2, RAB11FIP4, RAB20, RAB25, RAB37, RAB38, RAB3B, RAB3C, RAC3, RAD51, RAD54L, RAMP2, RAMP3, RAPH1, RARRES2, RASAL1, RASGEF1A, RASGRF2, RASIP1,
RASSF2, RBBP8NL, RBP3, RCC1, RCC2, RCN3, RCOR2, RECQL4, REEP4, RELB, RESP18, RET, RFLNB, RGMA, RGS10, RGS16, RGS2, RGS22, RGS7, RHBDF2, RHBDL1, RHBDL3, RHEBL1, RHPN2, RIMS2,
RIPK4, RIT2, RNASE1, RNASE6, RNASET2, RND1, RND2, RNF130, RNF133, RNF135, RNF26, RNF39, ROBO3, RORB, RPGRIP1, RPL14, RPL18A, RPL27A, RPL3L, RPLP0, RPRM, RPS3, RPS4X, RPS4Y1, RPSA,
RRBP1, RRM2, RTEL1, RTL3, RTN1, RTN4R, RTTN, RUMY1, RUNX3, S100A10, S100A11, S100A3, S100Z, SALL1, SALL2, SALL4, SAMD14, SAPCD2, SBK1, SBSN, SC5D, SCARA3, SCARA5, SCG2, SCN1B,
SCNN1A, SCNN1G, SCRIB, SCUBE1, SEH1L, SEM1, SEMA4A, SEMA4C, SEMA4D, SEMA5B, SEMA6A, SERP1, SERPINE2, SERTAD3, SERTAD4, SEZ6, SEZ6L2, SFN, SFRP2, SGCD, SGO1, SH2D2A, SH2D3A, SH2D3C, SH3BGRL3,
SH3BP1, SH3GL2, SH3PXD2B, SHMT1, SHTN1, SIGIRR, SIGLEC7, SIM2, SIN3A, SIPA1L1, SIX4, SKP2, SLA2, SLC15A3, SLC16A11, SLC16A2, SLC16A4, SLC16A6, SLC16A9, SLC17A7, SLC19A3, SLC1A1, SLC1A2, SLC1A5, SLC1A6,
SLC24A1, SLC25A22, SLC25A25, SLC25A29, SLC26A5, SLC27A3, SLC28A1, SLC2A1, SLC32A1, SLC35B4, SLC35D4, SLC35F2, SLC38A5, SLC39A2, SLC39A4, SLC43A2, SLC43A3, SLC44A1, SLC44A4, SLC45A3, SLC49A3, SLC4A7, SLC4A8, SLC66A3, SLC6A15,
SLC7A1, SLC7A11, SLC7A3, SLC7A5, SLC7A7, SLC7A8, SLC8A2, SLC8B1, SLCO1A2, SLCO2A1, SLIT1, SLITRK5, SMARCC1, SMARCD1, SMARCD2, SMCR8, SMOC2, SNAI1, SND1, SNRPA, SNTG2, SNX10, SNX22, SNX5, SOCS1,
SOX10, SOX13, SOX17, SOX18, SOX21, SOX3, SOX6, SOX8, SP110, SPAG4, SPAG5, SPAG6, SPANXA1, SPANXB1, SPANXC, SPARC, SPATA16, SPATA6, SPI1, SPMIP5, SPOCK2, SPTBN4, SRD5A1, SRPX2, SSC4D,
SST, SSTR1, SSUH2, ST14, STAB1, STARD5, STAT5A, STC1, STC2, STEAP1, STIL, STK10, STK31, STK32A, STMN2, STMN3, STOM, STX16, STX6, STXBP1, STXBP6, SULT2B1, SULT4A1, SURF6, SUSD3,
SYN2, SYNE3, SYNGR3, SYP, SYPL1, SYT13, SYT17, SYT6, TAB3, TACC3, TAF1A, TAGLN2, TAP2, TBC1D16, TBC1D2, TBXA2R, TBXAS1, TCEAL2, TCERG1L, TCF15, TCF3, TCF7L1, TCFL5, TCIM, TCN2,
TCOF1, TDRD10, TDRKH, TEAD4, TEK, TEKT3, TENT5B, TERF1, TESK2, TESMIN, TEX15, TFAP2B, TFAP2C, TFAP4, TFCP2L1, TFF3, TFPI2, TGFBI, TGFBR1, TGM1, THBD, THBS2, THY1, TICRR, TIE1,
TIMELESS, TIMP2, TIMP4, TINAGL1, TJP3, TKT, TKTL1, TLCD3B, TLE1, TLE3, TMBIM4, TMC4, TMCC3, TMEFF1, TMEM108, TMEM125, TMEM131L, TMEM252, TMEM254, TMEM54, TMEM87B, TMEM92, TMPRSS2, TMPRSS3, TNC,
TNFAIP2, TNFAIP6, TNFRSF14, TNFRSF1B, TNFRSF8, TNIP3, TNK1, TNNT1, TOM1L1, TOP1MT, TOP2A, TPBG, TPCN1, TPD52, TPM4, TPST2, TPX2, TRAF4, TRERF1, TRIM10, TRIM14, TRIM22, TRIM38, TRIM46, TRIM47,
TRIM6, TRIM9, TROAP, TRPC6, TSPAN32, TSPYL5, TTF2, TTK, TTLL6, TUBB2B, TUBB3, TUBB4A, TUBB7P, TUBGCP6, TUFT1, TUSC1, TXNRD2, TYROBP, U2AF1L4, UBE2C, UBE2Z, UBTD1, UCP3, UGT3A2, UGT8,
UMPS, UNC5A, UNC79, UNC93B1, UNG, UPK1A, UPK2, USP44, UST, UTF1, UTS2, VANGL2, VCY, VENTX, VGF, VGLL3, VPS53, VSTM4, VWCE, VWF, WDFY2, WDHD1, WDR49, WDR5, WDR54,
WDR72, WFDC2, WFIKKN1, WIF1, WNT10B, WNT3A, WNT4, WWC1, WWOX, XKR4, ZDHHC18, ZDHHC19, ZDHHC22, ZFP42, ZFY, ZIC2, ZIC3, ZMYND15, ZNF101, ZNF136, ZNF215, ZNF217, ZNF267, ZNF423, ZNF462,
ZNF483, ZNF485, ZNF493, ZNF519, ZNF546, ZNF578, ZNF581, ZNF609, ZNF639, ZNF644, ZNF649, ZNF662, ZNF695, ZNF81

Signature: EmbryonicStemCell_Xu09_1801genes
Table S4: Genes more than 2-fold down-regulation in hESC derived enriched cardiomyocytes (CM) compared with ES and EB; Fold change is caculated as mean of 3 replicates
